L3MBTL1 (L3MBTL histone methyl-lysine binding protein 1)
Homo sapiens, ChEA3 tissue library, urinary

Content: genes co-expressed with the factor in samples of this tissue

Co-expressed genes (300):
CROCCP3, ZNF785, ZNF814, CTD-2554C21.2, SLC13A4, WTIP, NPIPB4, CATSPER2, RP11-124L9.2, GTF2IP7, UBAP1L, ACSF3, USP49, CFLAR, ZNF429, ZNF562, KCNB1, NAIP, HNRNPA1P54, CSPG4P12, C12orf76, SMG1P7, EFHC1, GSTO2, ZNF26,
ZNF506, RP11-551L14.4, ZNF37BP, CA5B, INTU, ZNF611, ZNF549, VPS53, LRCH3, ZNF19, TTLL3, RP11-646I6.3, CLK3, CCDC125, EP400P1, ZNF345, NOPCHAP1, MYH7B, NSUN5P1, ZNF605, C2orf92, KIAA2012, EFCAB5, CATSPERB, RP11-308D16.2,
ZNF774, RPL32P3, SLC27A1, ZNF470, CEP43, RBM5, PDZD7, MAPKAPK5, WHAMMP3, ZNF439, GALR1, CCDC30, POLR1HASP, ELMOD3, SCART1, ACOT11, GSDMB, GTF2IRD2, GK5, KIAA1328, OPRD1, AFG3L1P, SLC22A20P, WASH5P, ALG11,
CYB5R5, ZNF587, MYLK3, TMEM236, CTCFL, SZT2, FAM186A, DIS3L2, ALOX12P2, RP11-726G1.1, RP3-449O17.1, RPAP2, LIMD1, SHISA9, ZNF765, MYCBPAP, NKTR, RSKR, ZNF493, ZNF519, ARL17B, RP11-526A4.1, ZNF320, SNX29P2, LINC00680,
ZNF891, GUSBP2, AP000347.2, USP6, ERVW-1, ZNF426, AL136097.1, PLEKHM1P1, MTRFR, CLN5, TRMT44, ZNF250, RP11-1023L17.1, CARD14, GTF2IP20, ZNF333, ZNF788P, RNFT2, TRIM56, HERC2P9, PIGL, VMAC, ZNF674, GOLGA6L9, SEPTIN7P2,
ZSCAN30, SHISAL2A, AC009060.1, DLEU1, AC073333.1, ATP6AP1L, MNT, FAM227A, NEDD4, LCN15, SLC25A45, SPATA6L, ZC3H11D, SLC27A5, POU5F2, ZNF675, SFT2D2, ZNF347, FRK, CECR7, ZNF397, ZNF667, DMAC2L, PRDM7, MLANA,
ADCY10P1, KIF6, RILPL1, RP1-76C18.1, HINFP, CCDC122, CBFA2T2, SLC4A5, ALPK1, AP4S1, WDR97, PCDHGA8, ZNF273, SUZ12P1, RP11-226E21.4, EML6, SPATA17, RP11-10O17.1, ATXN3, PROX2, ZNF321P, C3orf62, SLC35A3, TMEM182, RDH16,
MPV17L, ZC3H6, DNAL1, ALG9, ZNF154, ZNF621, FAM47E, RP11-169L17.3, SLC22A25, ZNF793, SIGLEC10, IPO5P1, ZNF736, IGFL4, DIP2C-AS1, NEIL1, HLA-L, AC156455.2, EFCAB3, TTC7B, OLA1P3, C2orf81, CHFR, FAM228B, TIMM23B,
AC004813.1, KIR3DX1, FAM241A, ZNF670-ZNF695, ZNF717, TPTEP1, STRC, BMS1P1, GOLGA8R, GOLGA2P5, ZNF264, ZFP14, SSTR2, OPRM1, ST8SIA1, HEMK1, FBXO24, TFAP4, AKR1B15, ZNF726, B4GALNT2, FSIP2, MAP3K12, MRNIP, ERVFRD-1,
ZNF8, SCAND2P, NPAP1, KLRD1, C12orf60, ZNF558, ZNF471, ARIH1, ADAM32, CDKL5, DELEC1, ZDHHC15, RP11-848G14.5, CFAP92, CCDC144A, TMEM120B, ABCA9, PPP5D1P, MYO15A, FAM221A, TPTE2P2, RP11-1023L17.2, PAAF1, ZNF546, CTD-2311M21.2,
INO80C, LRRC37A2, WDPCP, USP8, SFI1, LRRC74B, RP11-453N18.1, SLC25A16, SBF2, FGF13, DDHD1, UNC80, CORIN, LCLAT1, KYNU, TPH2, ZNF568, GPATCH2L, TRPV3, A1BG, WFDC1, RP11-307A17.2, MTO1, ZNF200, KPNA5,
UBN2, KANSL1, RP5-1063M23.3, ZNF559, ANKMY1, CFAP69, STAG3L3, RRN3P1, CICP27, C4BPB, ZNF141, RP11-252A24.2, ZNF37A, FUT2, NBPF9, ZBTB8B, AC007040.11, HLA-DQA1, RILPL2, CCDC90B, HERC4, PFN1P2, ATG16L2, DET1, NWD1
